Organism: Rattus norvegicus
Source: miEAA, miRWalk GO mature

microRNAs (3):
rno-miR-132-3p, rno-miR-21-5p, rno-miR-494-3p

microRNA set: GO0042711 maternal behavior
